Organism: Danio rerio
Source: Gene Ontology annotations
Aspect: biological process
Evidence codes: IBA biological aspect of ancestor; ISS sequence or structural similarity

Genes annotated directly (2):
- loxl2a (lysyl oxidase like 2a): involved in, ISS
- loxl2b (lysyl oxidase like 2b): involved in, ISS

Genes annotated directly: involved in, IBA (4):
setd7, setdb1a, setdb1b, setdb2

Further genes annotated to more specific terms (47):
- arb2a (ARB2 cotranscriptional regulator A)
- atf7ip (activating transcription factor 7 interacting protein)
- atrx (ATRX chromatin remodeler)
- bahd1 (bromo adjacent homology domain containing 1)
- bap1 (BRCA1 associated deubiquitinase 1)
- baz2a (bromodomain adjacent to zinc finger domain, 2A)
- baz2ba (bromodomain adjacent to zinc finger domain, 2Ba)
- bend3 (BEN domain containing 3)
- cbx1a (chromobox 1a)
- cbx3a (chromobox 3a)
- eed (embryonic ectoderm development)
- ezh1 (enhancer of zeste 1 polycomb repressive complex 2 subunit)
- ezh2 (enhancer of zeste 2 polycomb repressive complex 2 subunit)
- h2ax (H2A.X variant histone)
- h2az2a (H2A.Z variant histone 2a)
- hdac1 (histone deacetylase 1)
- hdac8 (histone deacetylase 8)
- hist1h2a10 (histone cluster 1 H2A family member 10)
- kmt5aa (lysine methyltransferase 5Aa)
- kmt5ab (lysine methyltransferase 5Ab)
- mbd1a (methyl-CpG binding domain protein 1a)
- mbd1b (methyl-CpG binding domain protein 1b)
- nsd1a (nuclear receptor binding SET domain protein 1a)
- nsd1b (nuclear receptor binding SET domain protein 1b)
- piwil1 (piwi-like RNA-mediated gene silencing 1)
- piwil2 (piwi-like RNA-mediated gene silencing 2)
- rsf1a (remodeling and spacing factor 1a)
- si:ch1073-153i20.5 (si:ch1073-153i20.5)
- si:ch73-41e3.7 (si:ch73-41e3.7)
- sirt2 (sirtuin 2 (silent mating type information regulation 2, homolog) 2 (S. cerevisiae))
- smarca1 (SNF2 related chromatin remodeling ATPase 1)
- smarca5 (SNF2 related chromatin remodeling ATPase 5)
- smarcad1a (SNF2 related chromatin remodeling ATPase with DExD box 1a)
- smarcad1b (SNF2 related chromatin remodeling ATPase with DExD box 1b)
- spty2d1 (SPT2 chromatin protein domain containing 1)
- suv39h1a (SUV39H1 histone lysine methyltransferase a)
- suv39h1b (SUV39H1 histone lysine methyltransferase b)
- suz12a (SUZ12 polycomb repressive complex 2 subunit a)
- suz12b (SUZ12 polycomb repressive complex 2 subunit b)
- tdrd1 (tudor domain containing 1)
- tdrd3 (tudor domain containing 3)
- tdrd5 (tudor domain containing 5)
- tdrd9 (tudor domain containing 9)
- trip12 (thyroid hormone receptor interactor 12)
- uhrf1 (ubiquitin-like with PHD and ring finger domains 1)
- vrk1 (VRK serine/threonine kinase 1)
- znfx1 (zinc finger, NFX1-type containing 1)

GO term: heterochromatin organization
Any process that results in the specification, formation or maintenance of the physical structure of eukaryotic heterochromatin, a compact and highly condensed form of chromatin.
Identifier: GO:0070828
Synonyms: heterochromatin organisation
Parent terms: is a chromatin organization
Child terms with annotated genes: heterochromatin formation (49); heterochromatin boundary formation (1)
